regulation of ventricular cardiac muscle cell membrane depolarization (GO:0060373)
Homo sapiens, miEAA, GO Annotations indirect mature

microRNAs (79):
hsa-miR-100-5p, hsa-miR-103a-3p, hsa-miR-106b-5p, hsa-miR-1228-3p, hsa-miR-1244, hsa-miR-1262, hsa-miR-142-3p, hsa-miR-15a-5p, hsa-miR-15b-5p, hsa-miR-16-5p, hsa-miR-181a-5p, hsa-miR-1827, hsa-miR-185-5p, hsa-miR-1910-3p, hsa-miR-192-5p, hsa-miR-195-5p, hsa-miR-20a-5p, hsa-miR-21-5p, hsa-miR-210-3p, hsa-miR-216a-5p, hsa-miR-217-5p, hsa-miR-2467-3p, hsa-miR-25-3p, hsa-miR-26b-5p, hsa-miR-32-5p,
hsa-miR-335-5p, hsa-miR-33a-3p, hsa-miR-3616-5p, hsa-miR-3652, hsa-miR-3664-3p, hsa-miR-374b-3p, hsa-miR-376a-3p, hsa-miR-377-5p, hsa-miR-3973, hsa-miR-424-5p, hsa-miR-4257, hsa-miR-4430, hsa-miR-4433a-3p, hsa-miR-4505, hsa-miR-4524a-5p, hsa-miR-4524b-5p, hsa-miR-4537, hsa-miR-455-3p, hsa-miR-4701-3p, hsa-miR-4768-3p, hsa-miR-4775, hsa-miR-4795-5p, hsa-miR-497-5p, hsa-miR-503-5p, hsa-miR-510-5p,
hsa-miR-519d-3p, hsa-miR-520g-3p, hsa-miR-544a, hsa-miR-545-3p, hsa-miR-5589-5p, hsa-miR-573, hsa-miR-5787, hsa-miR-590-5p, hsa-miR-595, hsa-miR-6086, hsa-miR-644a, hsa-miR-646, hsa-miR-6499-3p, hsa-miR-6511a-5p, hsa-miR-6516-5p, hsa-miR-663b, hsa-miR-6735-3p, hsa-miR-6736-5p, hsa-miR-6760-5p, hsa-miR-6776-5p, hsa-miR-6838-5p, hsa-miR-6842-3p, hsa-miR-7108-5p, hsa-miR-766-5p, hsa-miR-889-5p,
hsa-miR-92a-3p, hsa-miR-92b-3p, hsa-miR-93-5p, hsa-miR-98-5p
